Organism: Danio rerio
Source: Alliance of Genome Resources disease annotations
Evidence codes: IEA electronic annotation

Associated genes (1):
- mpz (myelin protein zero): implicated via orthology, IEA based on MPZ (Hsa)

Disease: Charcot-Marie-Tooth disease type 2J
A Charcot-Marie-Tooth disease type 2 characterized by hearing loss and pupillary abnormalities and has material basis in heterozygous mutation in the myelin protein-zero gene (MPZ) on chromosome 1q23.
Identifier: DOID:0110157
Synonyms: axonal Charcot-Marie-Tooth disease type 2J; Charcot-Marie-Tooth disease type 2 with hearing loss and pupillary abnormalities; Charcot-Marie-Tooth neuropathy type 2J; CMT 2J; CMT2J
Parent terms: is a Charcot-Marie-Tooth disease type 2; is a autosomal dominant disease; is a sensorineural hearing loss
